GO term: lncRNA catabolic process
Species: Mus musculus
Database: Gene Ontology annotations
Description: The chemical reactions and pathways resulting in the breakdown of lncRNAs, non-coding RNAs over 200 nucleotides in length.
Identifier: GO:0110064
Synonyms: lncRNA breakdown; lncRNA catabolism; lncRNA degradation
Parent terms: is a RNA catabolic process
Aspect: biological process
Evidence codes: IDA direct assay; IEA electronic annotation; ISO sequence orthology

Genes annotated directly (2):
- Zc3h4 (zinc finger CCCH-type containing 4): involved in, IDA PMID:33767452; IEA; ISO
- Wdr82 (WD repeat domain containing 82): involved in, IDA PMID:33767452; IEA; ISO
